Organism: Rattus norvegicus
Source: Rat Genome Database Pathway Ontology annotations
Evidence codes: ISO sequence orthology

Genes annotated directly: ISO from SMPDB (37):
Ada Adcy10 Adsl Adss2 Ak1 Ampd1 Aprt Atad1 Atic Dguok Entpd5 Entpd8 Gart Gda Gmpr Gmps Gucy1a2 Gucy1b1 Guk1 Hprt1 Impdh1 Itpa Nme6 Nt5c2 Nudt2
Nudt5 Paics Pde10a Pde4d Pfas Pnp Ppat Prps1l1 Rrm1 Rrm2 Txn1 Xdh

Pathway: adenosine monophosphate deaminase deficiency pathway
A rare recessive metabolic disorder arising from alteration in the purine metabolic pathway.
Identifier: PW:0001779
Parent terms: is a inborn error of purine-pyrimidine metabolism pathway
